parathyroid carcinoma
Xenopus laevis, Alliance of Genome Resources disease annotations

An endocrine gland cancer located in the parathyroid glands located in the neck.

Identifier: DOID:1540
Synonyms: carcinoma of parathyroid gland; malignant neoplasm of parathyroid gland; malignant neoplasm of the parathyroid; malignant tumor of parathyroid gland; neoplasm of parathyroid gland; parathyroid carcinomas
Parent terms: is a carcinoma; is a Parathyroid Cancer
Evidence codes: IEA electronic annotation

Associated genes (2):
- cdc73.S (cell division cycle 73 S homeolog): implicated via orthology, IEA based on CDC73 (Hsa) | marker via orthology, IEA based on CDC73 (Hsa)
- cdc73.L (cell division cycle 73 L homeolog): implicated via orthology, IEA based on CDC73 (Hsa) | marker via orthology, IEA based on CDC73 (Hsa)
